UBE2Q2P1 (Homo sapiens): relations recorded in MSigDB transcription factor motif sets

UBE2Q2P1 has its expression controlled by ELF1.